# exocytic vesicle

Organism: Canis lupus familiaris
Source: Gene Ontology annotations
Aspect: cellular component
Evidence codes: IBA biological aspect of ancestor; IDA direct assay; IEA electronic annotation; ISS sequence or structural similarity

A transport vesicle that mediates transport from an intracellular compartment to the plasma membrane, and fuses with the plasma membrane to release various cargo molecules, such as proteins or hormones, by exocytosis.

Genes annotated directly (17):
- RAB5A (RAB5A, member RAS oncogene family): located in, IDA PMID:18504258; IEA
- ARF6 (ADP ribosylation factor 6): located in, IDA PMID:18504258
- MX2 (MX dynamin like GTPase 2): located in, IDA PMID:18504258; IEA
- CTNNB1 (catenin beta 1): located in, IDA PMID:18504258
- RAB5C (RAB5C, member RAS oncogene family): located in, IDA PMID:18504258; IEA
- RAB11A (RAB11A, member RAS oncogene family): located in, IDA PMID:18504258
- RAB8A (RAB8A, member RAS oncogene family): located in, IDA PMID:18504258
- MX1 (MX dynamin like GTPase 1): located in, IDA PMID:18504258; IEA
- ANXA13 (annexin A13): located in, IDA PMID:18504258; IDA PMID:9744874; IEA
- LMAN2 (lectin, mannose binding 2): located in, IDA PMID:18504258
- CAV1 (caveolin 1): located in, IDA PMID:18504258
- ANXA2 (annexin A2): located in, IDA PMID:18504258; IEA
- MYH9 (myosin heavy chain 9): located in, IDA PMID:18504258; IEA
- RAB7A (RAB7A, member RAS oncogene family): located in, IDA PMID:18504258
- IGF1 (insulin like growth factor 1): located in, ISS
- RAB1A (RAB1A, member RAS oncogene family): located in, IDA PMID:18504258
- GNAI2 (G protein subunit alpha i2): located in, IDA PMID:18504258

Genes annotated directly: located in, IEA (18):
SYT12, ANXA6, ANXA11, SYT5, ANXA3, RAB10, SYT1, NKD2, ANXA1, ANXA8L1, UNC13D, SYTL5, ANXA7, A0A8I3N425, CLEC19A, SYT7, ANXA4, LOC100687983

Genes annotated directly: is active in, IBA | located in, IEA (14):
LOC489080 RAB27A SYT10 SYT11 SYT13 SYT2 SYT3 SYT4 SYT6 SYT8 SYTL1 SYTL2 SYTL3 SYTL4

Further genes annotated to more specific terms (120):
- CLTA (clathrin light chain A)
- BORCS5 (BLOC-1 related complex subunit 5)
- SYN2 (synapsin II)
- MT-III (transcription initiation factor TFIID subunit 4)
- SYNDIG1 (synapse differentiation inducing 1)
- SLC17A6 (solute carrier family 17 member 6)
- SEPTIN1 (septin 1)
- CLCN3 (chloride voltage-gated channel 3)
- TMEM230 (transmembrane protein 230)
- SEMA4C (semaphorin 4C)
- SCAMP1 (secretory carrier membrane protein 1)
- NCSTN (nicastrin)
- SCAMP5 (secretory carrier membrane protein 5)
- RAB3IL1 (RAB3A interacting protein like 1)
- SV2B (synaptic vesicle glycoprotein 2B)
- ATP6V1G2 (ATPase H+ transporting V1 subunit G2)
- TOR1A (torsin family 1 member A)
- RPH3A (rabphilin 3A)
- SYNPR (synaptoporin)
- A0A8I3PF02
- SYPL2 (synaptophysin like 2)
- SYNGR2 (synaptogyrin 2)
- SLC32A1 (solute carrier family 32 member 1)
- UNC13C (unc-13 homolog C)
- ATP2B1 (ATPase plasma membrane Ca2+ transporting 1)
- CPLX3 (complexin 3)
- SLC18B1 (solute carrier family 18 member B1)
- RNF112 (ring finger protein 112)
- STX11 (syntaxin 11)
- SYP (synaptophysin)
- ATP6V1G3 (ATPase H+ transporting V1 subunit G3)
- RAB26 (RAB26, member RAS oncogene family)
- BIN1 (bridging integrator 1)
- PHAF1 (phagosome assembly factor 1)
- AP2M1 (adaptor related protein complex 2 subunit mu 1)
- SLC35D3 (solute carrier family 35 member D3)
- SLC9B2 (solute carrier family 9 member B2)
- SYNGR3 (synaptogyrin 3)
- A0A8I3N6N7
- RAB6A (RAB6A, member RAS oncogene family)
- SLC18A2 (solute carrier family 18 member A2)
- LOC119868890 (dynamin-1-like protein)
- PICK1 (protein interacting with PRKCA 1)
- STX2 (syntaxin 2)
- SNCA (synuclein alpha)
- SLC30A3 (solute carrier family 30 member 3)
- DTNBP1 (dystrobrevin binding protein 1)
- STX19 (syntaxin 19)
- LRRK2 (leucine rich repeat kinase 2)
- ROGDI (rogdi atypical leucine zipper)
- SLC35G2 (solute carrier family 35 member G2)
- SYPL1 (synaptophysin like 1)
- SNAPIN (SNAP associated protein)
- CADM1 (cell adhesion molecule 1)
- CLCN4 (chloride voltage-gated channel 4)
- SVOP (SV2 related protein)
- SLC17A7 (solute carrier family 17 member 7)
- ATP6V1B2 (ATPase H+ transporting V1 subunit B2)
- TMEM163 (transmembrane protein 163)
- LAMP1 (lysosomal associated membrane protein 1)
- PTPRS (protein tyrosine phosphatase receptor type S)
- SYN1 (synapsin I)
- STX12 (syntaxin 12)
- PICALM (phosphatidylinositol binding clathrin assembly protein)
- DNM1L (dynamin 1 like)
- SLC17A8 (solute carrier family 17 member 8)
- STON1 (stonin 1)
- BDNF (brain derived neurotrophic factor)
- GABRA2 (gamma-aminobutyric acid type A receptor subunit alpha2)
- STX1B (syntaxin 1B)
- RAB3IP (RAB3A interacting protein)
- SV2A (synaptic vesicle glycoprotein 2A)
- SLC18A3 (solute carrier family 18 member A3)
- CLCN5 (chloride voltage-gated channel 5)
- NDEL1 (nudE neurodevelopment protein 1 like 1)
- TRIM9 (tripartite motif containing 9)
- RAB3A (RAB3A, member RAS oncogene family)
- CLN3 (CLN3 lysosomal/endosomal transmembrane protein, battenin)
- ATP6V1C1 (ATPase H+ transporting V1 subunit C1)
- STX1A (syntaxin 1A)
- ATP6V0A1 (ATPase H+ transporting V0 subunit a1)
- GPR151 (G protein-coupled receptor 151)
- SLC35F1 (solute carrier family 35 member F1)
- DNAJC5 (DnaJ heat shock protein family (Hsp40) member C5)
- MCTP2 (multiple C2 and transmembrane domain containing 2)
- LGI3 (leucine rich repeat LGI family member 3)
- TAFA4 (TAFA chemokine like family member 4)
- LAMP5 (lysosomal associated membrane protein family member 5)
- MCTP1 (multiple C2 and transmembrane domain containing 1)
- ATP6V1F (ATPase H+ transporting V1 subunit F)
- SYNGR1 (synaptogyrin 1)
- STX10 (syntaxin 10)
- NTF3 (neurotrophin 3)
- SLC18A1 (solute carrier family 18 member A1)
- UBE3A (ubiquitin protein ligase E3A)
- SV2C (synaptic vesicle glycoprotein 2C)
- NTF4 (neurotrophin 4)
- PPT1 (palmitoyl-protein thioesterase 1)
- TH (tyrosine hydroxylase)
- ATP6V0C (ATPase H+ transporting V0 subunit c)
- COPS5 (COP9 signalosome subunit 5)
- DOC2A (double C2 domain alpha)
- NGF (nerve growth factor)
- UNC13A (unc-13 homolog A)
- SYNGR4 (synaptogyrin 4)
- SLC17A5 (solute carrier family 17 member 5)
- SYN3 (synapsin III)
- AMPH (amphiphysin)
- SNAP91 (synaptosome associated protein 91)
- ATM (ATM serine/threonine kinase)
- CLTB (clathrin light chain B)
- ATP6V1G1 (ATPase H+ transporting V1 subunit G1)
- OTOF (otoferlin)
- TPRG1L (tumor protein p63 regulated 1 like)
- SLC6A17 (solute carrier family 6 member 17)
- UNC13B (unc-13 homolog B)
- GRIN2A (glutamate ionotropic receptor NMDA type subunit 2A)
- RABAC1 (Rab acceptor 1)
- STX7 (syntaxin 7)
- ATP6AP2 (ATPase H+ transporting accessory protein 2)

Identifier: GO:0070382
Synonyms: exocytic constitutive secretory pathway transport vesicle; exocytotic vesicle
Parent terms: is a transport vesicle; is a secretory vesicle
Child terms with annotated genes: synaptic vesicle (126); Golgi to plasma membrane transport vesicle (2); endosome to plasma membrane transport vesicle (1); exocytic vesicle membrane (85)
